# Na-Ca exchanger/integrin-beta4

Organism: Homo sapiens
Source: Enrichr library InterPro Domains 2019
Set type: genes whose proteins contain a domain or belong to a family
Resource: https://www.ebi.ac.uk/interpro/

Genes (9):
FREM2, FRAS1, SLC8A3, FREM1, SLC8A2, SLC8A1, ADGRV1, ITGB4, FREM3
